# Prolyl 3-hydroxylase family (P3H)

Organism: Homo sapiens
Source: HGNC gene groups

References: PMID:30417103.

Members (5):
- P3H1 (prolyl 3-hydroxylase 1)
- P3H3 (prolyl 3-hydroxylase 3)
- CRTAP (cartilage associated protein)
- P3H4 (prolyl 3-hydroxylase family member 4 (inactive))
- P3H2 (prolyl 3-hydroxylase 2)

Identifier: HGNC group 1925
